GO term: C-5 sterol desaturase activity
Species: Arabidopsis thaliana
Database: Gene Ontology annotations
Description: Catalysis of the reaction: 5,7,24(28)-ergostatrienol + O2 + NADPH = 5,7,22,24(28)-ergostatetraenol + 2 H2O + NADP+.
Identifier: GO:0000248
Synonyms: sterol-C5-desaturase activity
Parent terms: is a sterol desaturase activity
Aspect: molecular function
Evidence codes: IBA biological aspect of ancestor; IMP mutant phenotype

Genes annotated directly (2):
- AT3G02590 (Fatty acid hydroxylase superfamily protein): enables, IBA
- STE1 (sterol 1): enables, IMP PMID:9927639; IBA
